# lindane

Organism: Homo sapiens
Source: DrugCentral

Targets (6):
- GABRA6 (gamma-aminobutyric acid type A receptor subunit alpha6): pIC50 8.31; ion channel
- GABRB3 (gamma-aminobutyric acid type A receptor subunit beta3): pIC50 9.05; ion channel
- GABRG2 (gamma-aminobutyric acid type A receptor subunit gamma2): pIC50 7.68; ion channel
- GABRA1 (gamma-aminobutyric acid type A receptor subunit alpha1): pIC50 7.68; ion channel
- GABRR1 (gamma-aminobutyric acid type A receptor subunit rho1): pIC50 7.04; ion channel
- GABRB1 (gamma-aminobutyric acid type A receptor subunit beta1): pIC50 7.17; ion channel
